Organism: Homo sapiens
Source: ChEA3 tissue library, prostate
Content: genes co-expressed with the factor in samples of this tissue

Co-expressed genes (300):
TMEFF1, UCHL1, RP11-686D22.3, SMOX, RELB, NFKB2, JOSD1, TOR4A, CEBPB, DPY19L1, FOXE1, PNMA2, IL11, NIBAN2, HMSD, SBK3, NKX2-1, SEMA4B, AKR1B1, NKX2-8, AMOTL2, CDKN2A, ITPKA, PKM, OSGIN1,
AGPAT2, PLEKHG4, RAB34, ICAM1, TNIP2, FOXD1, G6PD, MAPK7, AIFM2, LMNB2, FLII, SLC39A1, TAP2, ANKRD33B, UBC, TXNRD1, SRXN1, TRNP1, ELF4, MELTF, MTCL1, NKX2-4, PRTFDC1, MGAT4B, TNIP1,
PHF19, B4GALNT1, CRKL, BARHL2, CAVIN1, SCRN1, CHRNB1, HGS, BTG3, SLC4A2, POLG, TPD52L2, GTPBP2, KIRREL2, ERLIN1, OSMR, GNA12, LHX1, NFKBIE, RUSC2, MGAT5B, SYDE1, DCAF15, ASPHD2, FAM24B,
MMP17, LRFN4, SH3KBP1, KIFC3, DPP9, SHC1, PDE4A, TRAF2, TJP2, MYBL1, AXL, TRAF3, MED15, IGFBPL1, YWHAH, PROSER2, BCL9L, HMGA1, LLGL1, HPCAL1, C11orf68, ABHD15, TUBB6, LY6K, CTBP2P4,
PRDM13, SLC16A13, PDE4DIPP1, TFE3, VAT1, DHX38, SLC6A6, ETV5, BCAT1, WARS1, PSORS1C2, CD2BP2, NELFB, GIPC1, TEKTIP1, PFKP, DAPK3, NNMT, KIRREL1, WDR1, MYH9, FAM167A, RFWD3, KCNK15, RCE1,
RAVER1, SHISA7, MARS1, IKBKG, CT83, EIF6, SACK1G, IKBKGP1, PDXK, SLFN11, PFN1, TMEM259, LRRC20, EIF5A, NPC1, REXO1, EFHD2, TUFT1, PLAAT1, MAF1, PVR, PPAN-P2RY11, PTBP1, FMNL1, PTTG1IP,
HOXB9, FAM219A, SQSTM1, CDC25B, BID, ARL6IP6, RFLNB, COCH, CTDNEP1, TICAM1, CDC34, CTD-2319I12.3, RP1-186E20.1, PLOD2, BTG4, RHOF, IL27RA, CHMP1A, METTL4, TRIM25, UGCG, SDC4, ACTN4, PATL1, ENO1,
DONSON, PLIN3, SIRT7, CCDC71L, SLC9A5, CTTN, KCNQ3, TCF3, SLC75A1, RBM42, RP11-443P15.2, TPGS2, GRAMD1B, FRMD5, RAB15, SPINDOC, CIZ1, NCEH1, SLC25A21, C19orf33, FANCG, GFPT2, TRIP10, AMFR, TRIM47,
CRIM1, RRP1B, TP53I13, AKR1E2, MLNR, YKT6, MFSD12, PITPNM2, NFKBIB, ZDHHC7, WNT7B, POLRMT, GLS, CARD19, SNX8, PIP5K1A, RHEBL1, ARPC1B, PPP1R26, DHX37, NSD2, CARM1, MGAT2, ALDOA, ATP10A,
RAB35, SLC1A5, UHRF1, MSLNL, ARHGAP45, CALB2, TRIM16, FZD2, UBASH3B, NAGS, HIC2, MSLN, UBALD2, GNL1, TMUB1, CDCA4, PITX3, PEPD, PPARD, LASP1, MST1R, INF2, RPS6KA4, CDC42EP1, TRIM16L,
SLC3A2, CAPN2, GRB2, MAPKAPK2, UBTD1, FHOD1, TGM2, PALM2AKAP2, HNRNPUL1, SETD1A, DVL2, FBXL19, AC009237.17, AC009238.7, STARD3, SPATA25, GSK3A, TRAF7, RP11-736N17.11, MISP, TRAPPC10, TNFRSF12A, SHKBP1, NPLOC4, DHCR7,
LHB, CDH24, SLC16A3, ARHGEF18, FNDC11, MAP3K10, NDOR1, XXBAC-BPG246D15.9, AJUBA, TMX1, SSH1, POGLUT3, TOP2A, DNTTIP1, TAX1BP3, AC009238.8, NAB2, CCR10, RUMY3, RP11-40F6.1, MSANTD3, ZNF574, METRNL, MUS81, NCLN

Transcription factor: MAFG (MAF bZIP transcription factor G)
